microRNA set: constitutive secretory pathway (GO:0045054)
Species: Mus musculus
Database: miEAA, GO Annotations indirect mature

microRNAs (36):
- mmu-miR-10a-5p
- mmu-miR-10b-5p
- mmu-miR-1195
- mmu-miR-1199-5p
- mmu-miR-1264-3p
- mmu-miR-134-5p
- mmu-miR-181a-5p
- mmu-miR-1946a
- mmu-miR-1946b
- mmu-miR-1956
- mmu-miR-19b-3p
- mmu-miR-297b-3p
- mmu-miR-298-5p
- mmu-miR-301b-3p
- mmu-miR-3069-5p
- mmu-miR-3082-3p
- mmu-miR-3089-5p
- mmu-miR-339-5p
- mmu-miR-34a-5p
- mmu-miR-34b-5p
- mmu-miR-34c-5p
- mmu-miR-363-5p
- mmu-miR-380-5p
- mmu-miR-449a-5p
- mmu-miR-449b
- mmu-miR-449c-5p
- mmu-miR-466a-3p
- mmu-miR-466d-3p
- mmu-miR-466e-3p
- mmu-miR-466l-3p
- mmu-miR-466m-3p
- mmu-miR-466o-3p
- mmu-miR-467g
- mmu-miR-546
- mmu-miR-876-5p
- mmu-miR-877-5p
